Organism: Mus musculus
Source: Gene Ontology annotations
Aspect: molecular function
Evidence codes: IBA biological aspect of ancestor; IDA direct assay; IEA electronic annotation; ISO sequence orthology; ISS sequence or structural similarity

Genes annotated directly (1):
- Dbr1 (debranching RNA lariats 1): enables, IDA PMID:10982890; ISS; IBA; IEA; 1 more

GO term: RNA lariat debranching enzyme activity
Catalysis of the hydrolysis of branched RNA structures that contain vicinal 2'-5'- and 3'-5'-phosphodiester bonds at a branch point nucleotide.
Identifier: GO:0008419
Parent terms: is a RNA endonuclease activity producing 5'-phosphomonoesters, hydrolytic mechanism
